microRNA set: NONMMUG003486
Species: Mus musculus
Database: miEAA, NPInter mature

microRNAs (3):
- mmu-miR-292a-5p
- mmu-miR-293-5p
- mmu-miR-290a-5p
